Phenotype: resistance to chemicals: decreased (sodium hexafluorophosphate)
Species: Saccharomyces cerevisiae S288C
Database: Saccharomyces Genome Database phenotype annotations
Parent terms: is a resistance to chemicals: decreased

Genes whose perturbation gives this phenotype (4):
- COX14 (Cox14p): null, classical genetics, increase in sensitivity relative to wt cells PMID:33924665
- QCR6 (ubiquinol--cytochrome-c reductase subunit 6): null, classical genetics, increase in sensitivity relative to wt cells PMID:33924665
- COX12 (cytochrome c oxidase subunit VIb): null, classical genetics, increase in sensitivity relative to wt cells PMID:33924665
- QCR2 (ubiquinol--cytochrome-c reductase subunit 2): null, classical genetics, increase in sensitivity relative to wt cells PMID:33924665
